microRNA set: L-alanine transmembrane transporter activity (GO:0015180)
Species: Mus musculus
Database: miEAA, GO Annotations indirect mature

microRNAs (16):
mmu-miR-17-5p, mmu-miR-15a-5p, mmu-miR-706, mmu-miR-876-5p, mmu-miR-136-5p, mmu-miR-26a-5p, mmu-miR-1195, mmu-miR-30e-5p, mmu-miR-363-5p, mmu-miR-709, mmu-miR-3089-5p, mmu-miR-298-5p, mmu-miR-19b-3p, mmu-miR-297a-5p, mmu-miR-1199-5p, mmu-miR-377-3p
